Set: PFDN1
Species: Homo sapiens
Database: Harmonizome dataset Hub Proteins Protein-Protein Interactions
Description: prefoldin subunit 1. This gene encodes a member of the prefoldin beta subunit family. The encoded protein is one of six subunits of prefoldin, a molecular chaperone complex that binds and stabilizes newly synthesized polypeptides, thereby allowing them to fold correctly. The complex, consisting of two alpha and four beta subunits, forms a double beta barrel assembly with six protruding coiled-coils. [provided by RefSeq, Jul 2008] (NCBI Entrez Gene Database, 5201)
Link: http://www.ncbi.nlm.nih.gov/gene/5201
Set type: hub protein
Association: protein-hub protein associations from aggregated protein-protein interaction data
Measurement: association by data aggregation

Genes (163):
LGALS1 PLP2 EDC3 HGH1 NOL6 KRI1 CHEK2 VPS72 CDC20 ADH7 UGP2 CNA1 ACTR5 OLA1 TOM1 MAP2K2 PTBP3 ZPR1 MAU2 CFDP1 EXOSC5 GSX2 EAF1 GLRX EXOSC9
ABCC4 PRPF31 LEPROT MCM2 ITPR1 NSG2 BTS1 MASP1 GID8 EHD3 GRID2 DOT1L GPD2 KCNJ6 PTPN13 RB1CC1 TCERG1 USP18 PCYOX1 WDHD1 ESF1 WDR12 SETD2 UTP18 SLC1A2
SMC1A RUVBL1 TRIM21 EIF2AK4 RIC1 NR4A2 ENG HAT1 ATP6V0D1 TRPC5 CYLD NR0B2 SERPINH1 EXOC4 PDCD11 ATR CLPB ZNF410 FPR3 MED14 RASL10B NEDD9 AATF NAT1 ORM1
TCIRG1 HEATR1 SNX1 CACNB3 PLCG1 ITC1 FHL1 MCM6 THOC2 TFIP11 HK2 ORC4 SLC6A3 PRPF6 CA2 AAT2 URB1 PRPF8 CD151 SUPT5H RBM14 CHTF8 CDC16 ETNK1 GLO1
URB2 NOP58 PYCR1 NFYC ORC2 RPS27A CCT4 PPIP5K1 PSMD11 NUDT10 ST8SIA4 PCM1 SRP54 SAI1 GFM1 SMC3 XAB2 NUP188 COG4 MTREX VTA1 MCM4 SRCAP PSMD4 EFEMP2
MRPS5 ADH6 SPATA32 HIF1A PAICS LSG1 NRDC POLH PRC1 ISM1 RCL1 ACTR6 NABP1 GPR65 MAP2K1 HSF1 TWF1 MSH6 IPO5 RNF20 PLRG1 NRG1 NAB2 PUS1 TRMT112
SRR SF3B1 MRPL32 FLI1 USO1 DENND2B SPSB1 MRT4 FRS2 TPP1 CTR9 FBXW7 RPN1
